Organism: Homo sapiens
Source: Comparative Toxicogenomics Database

Marker or mechanism genes (99):
- ABCB1 (ATP binding cassette subfamily B member 1): PMID 18381794, 20563569, 21064136, 25007187
- ABCB1A: PMID 24502637, 28193520, 32387182
- ABCC1 (ATP binding cassette subfamily C member 1 (ABCC1 blood group)): PMID 18256692
- ABCC12 (ATP binding cassette subfamily C member 12): PMID 18466103
- ABCC2 (ATP binding cassette subfamily C member 2): PMID 20216337, 23222202, 25007187, 32387182
- ABCC4 (ATP binding cassette subfamily C member 4 (PEL blood group)): PMID 23222202
- ABCG2 (ATP binding cassette subfamily G member 2 (JR blood group)): PMID 21064136, 32387182
- ADORA1 (adenosine A1 receptor): PMID 15641640
- ADORA2A (adenosine A2a receptor): PMID 15641640
- AFM (afamin): PMID 28885000
- AHSG (alpha 2-HS glycoprotein): PMID 28885000
- ALB (albumin): PMID 24361871, 28885000
- AMBP (alpha-1-microglobulin/bikunin precursor): PMID 28885000
- APOB (apolipoprotein B): PMID 31186542
- ARID5B (AT-rich interaction domain 5B): PMID 24712521
- ATIC (5-aminoimidazole-4-carboxamide ribonucleotide formyltransferase/IMP cyclohydrolase): PMID 16947783
- B2M (beta-2-microglobulin): PMID 28885000
- BCHE (butyrylcholinesterase): PMID 3111302
- C3 (complement C3): PMID 28885000
- CACNA1H (calcium voltage-gated channel subunit alpha1 H): PMID 30552955
- CCL2 (C-C motif chemokine ligand 2): PMID 31557154
- CCL4 (C-C motif chemokine ligand 4): PMID 31557154
- CES1C: PMID 28885000
- CES2 (carboxylesterase 2): PMID 19931604
- CLU (clusterin): PMID 24361871, 28885000
- COMMD1 (copper metabolism domain containing 1): PMID 23583003
- CP (ceruloplasmin): PMID 28885000
- CSF3 (colony stimulating factor 3): PMID 27737899, 31557154, 7692001
- CST3 (cystatin C): PMID 28885000
- CXCL8 (C-X-C motif chemokine ligand 8): PMID 31557154
- CYP1A2 (cytochrome P450 family 1 subfamily A member 2): PMID 10445756
- CYP2C8 (cytochrome P450 family 2 subfamily C member 8): PMID 27736846
- CYP2C9 (cytochrome P450 family 2 subfamily C member 9): PMID 11740344, 19925388, 23104259
- CYP2D6 (cytochrome P450 family 2 subfamily D member 6 (gene/pseudogene)): PMID 23609392
- CYP2E1 (cytochrome P450 family 2 subfamily E member 1): PMID 18990727
- DHFR (dihydrofolate reductase): PMID 21064136
- DIP2B (DIP2 acetate--CoA ligase B (putative)): PMID 31557154
- EPHA7 (EPH receptor A7): PMID 30357299
- FGA (fibrinogen alpha chain): PMID 15805072
- FNDC3B (fibronectin type III domain containing 3B): PMID 31557154
- GATA4 (GATA binding protein 4): PMID 31190750
- GATA6 (GATA binding protein 6): PMID 31190750
- GC (GC vitamin D binding protein): PMID 28885000
- GSTA1 (glutathione S-transferase alpha 1): PMID 28885000
- HAVCR1 (hepatitis A virus cellular receptor 1): PMID 15805072, 24361871, 28885000
- HLA-B (major histocompatibility complex, class I, B): PMID 29370880, 3084782, 3133153, 3157529, 3437418
- HLA-C (major histocompatibility complex, class I, C): PMID 19629158
- HMGB1 (high mobility group box 1): PMID 27474498
- HMOX1 (heme oxygenase 1): PMID 18227147
- HOMER1 (homer scaffold protein 1): PMID 24126708
- HP (haptoglobin): PMID 28885000
- HPX (hemopexin): PMID 28885000
- HTR2B (5-hydroxytryptamine receptor 2B): PMID 16863450
- IFNG (interferon gamma): PMID 31557154
- IGFBP1 (insulin like growth factor binding protein 1): PMID 15805072
- IGG-2A: PMID 28885000
- IL10 (interleukin 10): PMID 31557154
- IL1RN (interleukin 1 receptor antagonist): PMID 31557154
- IL6 (interleukin 6): PMID 31557154
- LCN2 (lipocalin 2): PMID 28885000
- LTBR (lymphotoxin beta receptor): PMID 31557154
- MASP1 (MBL associated serine protease 1): PMID 28885000
- MOCOS (molybdenum cofactor sulfurase): PMID 29935280
- MTHFR (methylenetetrahydrofolate reductase): PMID 15753437, 16166815, 17387702, 17502830, 18551038
- MTR (5-methyltetrahydrofolate-homocysteine methyltransferase): PMID 15753437, 19159907
- MTRR (5-methyltetrahydrofolate-homocysteine methyltransferase reductase): PMID 21064136
- MUG1: PMID 28885000
- NAT1 (N-acetyltransferase 1): PMID 11505221
- NAT2 (N-acetyltransferase 2): PMID 17377643, 17502830
- NR3C1 (nuclear receptor subfamily 3 group C member 1): PMID 29802709
- NT5C2 (5'-nucleotidase, cytosolic II): PMID 31557154
- ORM1 (orosomucoid 1): PMID 28885000
- PELI1 (pellino E3 ubiquitin protein ligase 1): PMID 31557154
- PLG (plasminogen): PMID 28885000
- PLK2 (polo like kinase 2): PMID 12897130
- PPARA (peroxisome proliferator activated receptor alpha): PMID 19683050
- PTGS2 (prostaglandin-endoperoxide synthase 2): PMID 10698006
- REN (renin): PMID 8723173
- RUP2: PMID 28885000
- SERPINA1 (serpin family A member 1): PMID 28885000
- SHMT1 (serine hydroxymethyltransferase 1): PMID 21064136
- SLC19A1 (solute carrier family 19 member 1): PMID 21064136
- SLC34A2 (solute carrier family 34 member 2): PMID 15805072
- SLCO1B1 (solute carrier organic anion transporter family member 1B1): PMID 21387541
- SLCO2A1 (solute carrier organic anion transporter family member 2A1): PMID 15805072
- SOD1 (superoxide dismutase 1): PMID 28885000
- SPP1 (secreted phosphoprotein 1): PMID 15805072
- TCN2 (transcobalamin 2): PMID 15753437
- TF (transferrin): PMID 28885000
- TLR1 (toll like receptor 1): PMID 18466103
- TLR2 (toll like receptor 2): PMID 18466103, 31557154
- TNF (tumor necrosis factor): PMID 31557154
- TOP1 (DNA topoisomerase I): PMID 19931604
- TP53 (tumor protein p53): PMID 9369336
- TTR (transthyretin): PMID 28885000
- TUT7 (terminal uridylyl transferase 7): PMID 31557154
- TYMS (thymidylate synthetase): PMID 19648163, 21064136, 25007187, 26077125
- VEGFA (vascular endothelial growth factor A): PMID 31068094
- VKORC1 (vitamin K epoxide reductase complex subunit 1): PMID 26445138

Therapeutic target genes (12):
- ACHE (acetylcholinesterase (Yt blood group)): PMID 27083141
- THBD (thrombomodulin): PMID 27474498
- CSF3 (colony stimulating factor 3): PMID 27737899, 31557154, 7692001
- NFE2L2 (NFE2 like bZIP transcription factor 2): PMID 20605904
- EPHX2 (epoxide hydrolase 2): PMID 26165641
- CSF2 (colony stimulating factor 2): PMID 7960606
- IL3 (interleukin 3): PMID 8202718
- UGT1A1 (UDP glucuronosyltransferase family 1 member A1): PMID 19931604
- HSPB6 (heat shock protein family B (small) member 6): PMID 18948619
- TXN (thioredoxin): PMID 11462148
- KITLG (KIT ligand): PMID 1720698
- IGF1 (insulin like growth factor 1): PMID 20064577

Disease: Drug-Related Side Effects and Adverse Reactions
Identifier: MESH:D064420
